BH domain binding (GO:0051400)
Rattus norvegicus, miEAA, GO Annotations indirect mature

microRNAs (9):
- rno-miR-1-3p
- rno-miR-106b-5p
- rno-miR-15b-5p
- rno-miR-16-5p
- rno-miR-29a-3p
- rno-miR-29c-3p
- rno-miR-34a-5p
- rno-miR-676
- rno-miR-98-5p
